GO0032590 dendrite membrane
Mus musculus, miEAA, miRWalk GO mature

microRNAs (13):
mmu-let-7b-5p, mmu-miR-136-5p, mmu-miR-149-5p, mmu-miR-15a-5p, mmu-miR-181a-5p, mmu-miR-24-3p, mmu-miR-297a-5p, mmu-miR-34b-5p, mmu-miR-425-5p, mmu-miR-541-5p, mmu-miR-758-3p, mmu-miR-7b-5p, mmu-miR-9-5p
